GO term: oxygen carrier activity
Species: Mus musculus
Database: Gene Ontology annotations
Description: Binding to oxygen and delivering it to an acceptor molecule or a specific location.
Identifier: GO:0005344
Parent terms: is a molecular carrier activity
Aspect: molecular function
Evidence codes: IBA biological aspect of ancestor; IDA direct assay; IMP mutant phenotype; ISO sequence orthology; ISS sequence or structural similarity; NAS non-traceable author statement

Genes annotated directly (4):
- Hbb-b1 (hemoglobin, beta adult major chain): enables, IMP PMID:12127975; IBA
- Hbb-bh1 (hemoglobin Z, beta-like embryonic chain): enables, IBA; ISO
- Mb (myoglobin): enables, ISS; IBA; ISO
- Ngb (neuroglobin): enables, IDA PMID:11029004; IBA

Genes annotated directly: enables, IBA (4):
Hba-a1, Hba-x, Hbb-b2, Hbb-y

Complexes and other annotated entities (2):
- Early embryonic hemoglobin complex: enables, NAS PMID:7008862
- Embryonic hemoglobin complex: enables, NAS PMID:7008862
